GO term: GTP metabolic process
Species: Xenopus tropicalis
Database: Gene Ontology annotations
Description: The chemical reactions and pathways involving GTP, guanosine triphosphate.
Identifier: GO:0046039
Synonyms: GTP metabolism
Parent terms: is a nucleoside triphosphate metabolic process; is a purine ribonucleotide metabolic process; is a purine ribonucleoside triphosphate metabolic process
Child terms with annotated genes: GTP biosynthetic process (9)
Aspect: biological process
Evidence codes: IEA electronic annotation; ISS sequence or structural similarity

Genes annotated directly (4):
- ak4 (adenylate kinase 4): acts upstream of or within, IEA
- ak3 (adenylate kinase 3): acts upstream of or within, IEA
- ran (RAN, member RAS oncogene family): acts upstream of or within, ISS
- entpd7 (ectonucleoside triphosphate diphosphohydrolase 7): acts upstream of or within, ISS

Further genes annotated to more specific terms (9):
nme5 impdh1 impdh2 nme2 nme6 nme7 nme9 nme4 nme3
